regulation of vasculogenesis (GO:2001212)
Mus musculus, miEAA, GO Annotations indirect mature

microRNAs (5):
- mmu-miR-362-5p
- mmu-miR-451a
- mmu-miR-340-5p
- mmu-miR-1903
- mmu-miR-207
